pharyngeal nerve process
Caenorhabditis elegans, WormEnrichr library Anatomy GeneRIF Predicted zscore

Set type: genes predicted for the term from their co-expression with genes already linked to it

Genes (200):
toe-4, inx-1, zag-1, gei-4, Y43F8C.3, kpc-1, zfp-1, ctbp-1, madd-2, coh-1, zfh-2, arrd-25, unc-33, shn-1, ptrn-1, fmil-1, egl-2, ZK265.7, Y39G10AR.11, C29H12.6, syg-1, dpy-22, syd-2, aex-3, T28D6.4,
igcm-1, F52G3.1, klc-2, gpb-1, Y67D8C.9, alr-1, sax-3, Y54G2A.26, dgk-1, qui-1, dep-1, sup-37, ZK287.1, rig-1, anoh-2, unc-10, tln-1, zoo-1, ldb-1, ten-1, H10E21.5, cdh-1, C16H3.3, chd-3, pha-4,
efn-4, C02B10.3, bug-1, ccb-1, C06B8.7, lrk-1, hlh-30, slo-1, B0198.3, twk-39, unc-2, rsf-1, mig-10, dsh-1, baz-2, apl-1, R04E5.8, kal-1, crb-1, spc-1, unc-79, ncx-3, cpna-5, F07A5.4, rgs-6,
bam-2, apa-2, daf-19, F10E7.9, mec-8, ttyh-1, sma-9, cdh-4, dpy-23, rhgf-1, wdfy-3, magi-1, unc-84, H11E01.3, ptp-1, cla-1, F28E10.1, fmi-1, mab-20, che-3, nrx-1, cam-1, unc-18, syd-1, unc-41,
unc-6, bet-2, mpz-1, ceh-6, ptp-3, attf-4, cnt-2, F46H5.4, C52B9.8, F53B3.5, set-19, hst-3.2, nhl-3, dlg-1, unc-70, ddr-2, ced-11, cbp-1, unc-73, din-1, scd-1, toca-1, nlr-1, ncam-1, igcm-3,
max-1, grk-1, chd-7, cest-19, lin-59, W03G11.4, jac-1, F38B6.6, unc-5, F33G12.6, cfi-1, F26F12.3, cls-3, gei-8, unc-104, F32B5.7, hlb-1, ebax-1, madd-4, Y64G10A.7, miz-1, lin-17, rpm-1, jmjd-3.1, lin-10,
grdn-1, plx-2, unc-80, dys-1, ajm-1, tag-278, ddr-1, K09F5.6, sad-1, F10G8.8, ptrg-1, dpy-27, sup-26, Y73F8A.5, cdh-9, lrch-1, egl-30, mig-15, ceh-20, mig-38, vab-3, dgn-1, frm-3, jip-1, sdn-1,
myrf-2, elks-1, daf-3, nsy-1, gogo-1, afd-1, cfz-2, F54C8.6, tol-1, syg-2, F54E4.3, F47G4.4, unc-53, let-526, dip-2, ftt-2, rig-3, fln-2, arrd-4, unc-44, dpy-21, lgl-1, lron-11, jnk-1, lad-2
